regulation of prostaglandin secretion
Sus scrofa, Gene Ontology annotations

Any process that modulates the frequency, rate or extent of the regulated release of a prostaglandin from a cell.

Identifier: GO:0032306
Parent terms: is a regulation of icosanoid secretion; is a regulation of secretion by cell
Regulates: regulates prostaglandin secretion
Child terms with annotated genes: positive regulation of prostaglandin secretion (5)
Aspect: biological process
Evidence codes: IMP mutant phenotype

Genes annotated directly (1):
- TP53 (tumor protein p53): involved in, IMP (has output prostaglandins F; occurs in granulosa cell; has output prostaglandin E2; occurs in granulosa cell) PMID:18703674

Further genes annotated to more specific terms (5):
MIF, PLA2G10, TNFRSF11A, TNFSF11, TRPV4
